# MP:0002667 decreased circulating aldosterone level

Organism: Mus musculus
Source: Enrichr library MGI Mammalian Phenotype 2017
Set type: genes associated with a phenotype

Genes (12):
Hsd11b2, Mc2r, Cyp2c23, Pomc, Cyp11b1, Wnk4, Scnn1b, Tgfb1, Star, Slc4a5, Agt, Slc5a2
